GATA5 (GATA binding protein 5)
Homo sapiens, DoRothEA, low-confidence levels D and E

Confidence scale: A (highest, curated) to E (lowest, predicted from motifs or co-expression)

Confidence E, negative mode of regulation (1):
- LCT (lactase)

Confidence E, positive mode of regulation (515):
L3MBTL1, OR2H2, CAPSL, TMEM229A, SNPH, PLGRKT, INO80, UPB1, KCNJ6, GPR158, TMEM106B, CDC25B, PCSK2, GATA6, TCIM, DMTN, CARMIL1, DUSP21, BEGAIN, BABAM2, SRRD, YJU2B, GRAMD1A, SLC17A4, RASSF7,
NBEA, MISP3, CDC42EP3, HNRNPL, ZNF565, ZNF691, TBC1D26, BAHD1, STS, IL11RA, RTCB, TNFRSF8, CYLC1, LRRC2, BRME1, ZNF585B, FBLN1, DONSON, FREM1, CYP4F3, KNDC1, CDY2A, SYT10, MST1, ZNF343,
SPATA31G1, PRR15, CDC42, OR10H4, RAPGEFL1, LDB2, JCAD, DYRK1A, COLEC11, OR51M1, SAMD11, GHRL, SPNS1, TIMP2, WNT4, LRTM2, RMDN2, FOXF2, NAA60, CTPS1, TRIO, XAF1, MPPED2, OTUD7A, CA11,
PTPRQ, GUCA2A, CSF1, ZNF280B, TRMT44, SAA1, CCDC25, MYLK, ZNF20, DDX3Y, CLDN11, GPN2, RSPO1, SRPX, C16orf96, DACT3, ARMH2, RPSA, DNHD1, GPC3, CREM, MAGEB16, RNF220, CCM2L, CATSPER2,
DEFB107B, AVL9, KCNT2, ASB11, TIMM50, ABLIM2, NAGPA, RHBDL1, DEDD2, BCL2L1, SLC5A1, CAMTA2, PRKCZ, OR1E2, C7, IFTAP, ACIN1, WDCP, PRL, MMP15, PGAP2, KIAA1328, SLIT3, MYL3, OR51S1,
CCL1, ADAMTSL2, RBMY1F, FOXS1, ALLC, VWF, GSN, TBC1D28, ZZEF1, ENTREP2, TYRO3, ITSN1, C2CD2, CALHM2, PLCB4, HIVEP1, TP53I11, TRIM16, KRTAP1-3, WNT5B, ABCC1, TTC22, POMP, GNB3, NCAPG,
TMEM51, CYBRD1, ARSL, KRTAP6-2, AP2B1, SAA2-SAA4, TAS2R14, C1QTNF6, CHMP4A, CLEC4E, TGM6, AGO3, EIF1AY, CST9L, F3, CLIP3, VTN, PHEX, C3, TEX101, RTL8C, FLT1, AATF, RWDD2B, PI16,
KLHDC3, CERS4, HMGB1, PKIG, MMP23B, RBPMS, HEATR9, TTC39B, TGIF1, MPDZ, PPP1R3E, SEZ6L2, CHL1, DCAF8L1, ITPR2, ECI1, ILDR2, BBOX1, CLIC6, GAS6, AIRIM, AADACL4, PRKCQ, ARSF, AIF1,
MC2R, CD27, UBE2K, PPHLN1, MEMO1, TIAM1, FBXO2, CDH9, EBF2, SDF4, PLAT, CRAMP1, ARHGEF26, CLDN14, DBNL, ERG, PRSS3, GJD4, CCDC27, ZNF24, HNRNPR, CCP110, LIMCH1, ADGRD1, SPAST,
TM9SF1, OR51F1, NUCB2, UTS2, CMPK2, CKMT1A, IFNE, PTK2B, FAM110D, FAIM2, FAM193A, TRIM40, ACACA, CKMT1B, KRABD1, MID1, F10, CLASP2, TRIM5, TNRC6B, ACSS2, KRTAP10-11, MUC16, OR52L1, NKX2-3,
SEPTIN12, EIF2AK4, EPS8L2, TEX26, HOXB6, C1orf122, PGD, AKR1E2, RFLNA, WNT2, BTBD9, EMC9, MX2, SETD5, PISD, SAA2, TLX1, RAB11FIP1, TIPE1, NYAP1, LOXL2, PTPRF, APBB2, SPOCD1, RNF182,
LRP2, CEP89, SLC6A13, RCAN3, LUM, KCNAB2, EPB41, PPT1, RRAGC, MRTFB, WSCD1, SLC12A6, XKR3, RBP1, SPG11, SCARA5, RERE, OR10G3, ISL1, BBS9, MAGEB18, MAST1, MFAP4, TNS4, UCN,
TRIM16L, OR4E2, MICAL3, KCNIP4, RECK, PROM1, PABPC1L, STK32B, CLPS, DUOX1, UBE2G2, L3MBTL4, SCGB2B2, KCNS1, ZNF85, RNASE1, PCDH10, NCOA1, PPIL1, GATM, KLF17, NR2F1, VGLL4, SUGP1, CRIPAK,
TNKS, AP1M1, PRKD3, SPINK4, ZNF721, FHOD3, XYLB, PAX6, UTY, SCN11A, PTMS, SGCA, CHST9, CALR, IFT88, SMTNL2, ASB16, CTTNBP2, RFFL, ZNF404, GOLGA8B, CGN, OR4N5, ZNF559, ZBTB9,
ATP12A, ATP13A1, BCHE, ENOX1, FRMD5, AQP8, PNKD, ARID1A, AOAH, ICE1, CHRNA7, ECE1, SOX6, TNFSF13, RARRES2, ARHGEF1, DEFB121, H4C3, UNC13B, SGCZ, OR51I2, MIOS, ELAC2, ETV4, SMIM14,
FDFT1, TCEAL5, FYB1, AP5S1, RPAP1, C3AR1, ZBTB8A, FGD4, R3HDML, CHRDL1, CSMD1, CALML3, TMCO5A, PPARG, TSLIG3B, GPR141, LMNTD1, LSM5, MAGIX, THOC5, IGLL1, PLEKHA7, RALGAPB, IGSF9, WT1,
PPARGC1A, SMC1B, HP, ZNF221, PSAPL1, PGAP3, ZNF395, NIPBL, HINT2, SNHG32, CHRFAM7A, PINK1, CTNNBL1, LSR, ATP8A2, MATN2, BRD4, SEC14L6, CDY1, HPN, DEFB116, RASL12, TMCO4, FOXRED2, CCL25,
OR52N2, LOX, BRPF3, STARD13, B4GALNT3, CLIC5, NRL, NSD3, GATA4, HMGB4, CFAP47, EZH1, KRT28, CFD, DTHD1, PCYT1B, LONRF1, NSD2, CCDC77, CAMSAP3, MBTPS2, BFSP1, TRIM46, DSC3, SLC13A5,
EDARADD, EVC2, UBL5, KAZN, IQCE, ZNF106, SBF2, IGFBP6, PLCXD3, TNFRSF19, ZBTB5, PRSS55, OLFML1, CABLES1, CFAP410, SH3KBP1, IRF4, CLSTN3, SUN1, GAREM1, PSMA6, NADK2, CLTA, HIC1, SERPING1,
TUBG2, FRMPD3, TNS2, CAPZB, MRGPRF, BNC1, SRRM3, SCGN, CYB5R3, SLC25A35, FCGRT, CIMIP4, RAB12, CYP27A1, THRAP3, IRAK3, USP31, COL8A2, RPA3, BPIFA3, ZNF526, EXT2, BMF, BCL7C, PPIP5K1,
NUDT3, MAP3K7CL, IL5RA, EFEMP1, PODN, ZNF676, SALL3, ERC1, ZNF146, PPP1R17, SMCHD1, PLEKHA5, OR11A1, BPIFB3, HMGA1
